# positive regulation of early endosome to late endosome transport (GO:2000643)

Organism: Mus musculus
Source: miEAA, GO Annotations indirect mature

microRNAs (35):
- mmu-miR-495-3p
- mmu-miR-344e-3p
- mmu-miR-1961
- mmu-miR-297a-5p
- mmu-miR-138-5p
- mmu-let-7d-5p
- mmu-miR-202-3p
- mmu-miR-1192
- mmu-miR-98-5p
- mmu-miR-669f-3p
- mmu-let-7c-5p
- mmu-miR-34b-5p
- mmu-let-7b-5p
- mmu-let-7f-5p
- mmu-miR-882
- mmu-miR-1199-5p
- mmu-miR-741-3p
- mmu-miR-17-5p
- mmu-let-7a-5p
- mmu-let-7e-5p
- mmu-miR-19b-3p
- mmu-miR-3072-3p
- mmu-miR-344d-3p
- mmu-let-7i-5p
- mmu-miR-410-3p
- mmu-miR-181a-5p
- mmu-miR-149-5p
- mmu-miR-3473c
- mmu-miR-1943-5p
- mmu-miR-1894-5p
- mmu-miR-185-5p
- mmu-miR-124-3p
- mmu-miR-1912-3p
- mmu-miR-3473a
- mmu-let-7g-5p
